Organism: Drosophila melanogaster
Source: Alliance of Genome Resources curated wild-type expression

Genes expressed here (15):
- ranshi (ranshi): (embryonic stage 16, RNA in situ); (embryonic stage 13, RNA in situ); 2 more
- egr (eiger): (embryonic stage 13, RNA in situ); (embryonic stage 14, RNA in situ); 2 more
- apt (apontic): (embryonic stage 11, northern) PMID:9310327
- robo2 (roundabout 2): (embryonic stage 12, RNA in situ) PMID:20018403; (embryonic stage 13, RNA in situ) PMID:20018403
- CG6118 (uncharacterized protein): (embryonic stage 13, RNA in situ); (embryonic stage 16, RNA in situ); 2 more
- slow (slowdown): (embryonic stage 12, RNA in situ) PMID:20018403; (embryonic stage 13, RNA in situ) PMID:20018403
- esg (escargot): (embryonic stage 16, northern) PMID:1571289
- Dfd (Deformed): (embryonic stage 15, RNA in situ); (embryonic stage 16, RNA in situ); 4 more
- CG10348 (uncharacterized protein): (embryonic stage 16, RNA in situ); (embryonic stage 14, RNA in situ); 2 more
- Scr (Sex combs reduced): (embryonic stage 12, immunohistochemistry) PMID:7498737; (embryonic stage 13, immunohistochemistry) PMID:7498737; 1 more
- dar1 (dendritic arbor reduction 1): (embryonic stage 15, RNA in situ); (embryonic stage 13, RNA in situ); 2 more
- Dredd (Death related ced-3/Nedd2-like caspase): (embryonic stage 13, RNA in situ) PMID:9740659
- lab (labial): (embryonic stage 16, in situ reporter) PMID:1687459; (embryonic stage 12, immunohistochemistry) PMID:2566560; 1 more
- ovo (ovo): (embryonic stage 13, RNA in situ) PMID:7935398
- Aldh-III (Aldehyde dehydrogenase type III): (embryonic stage 15, RNA in situ); (embryonic stage 16, RNA in situ); 2 more

Structure: dorsal ridge
Protuberance of the embryonic head that develops at stage 12. It forms from the dorsal part of the gnathal segments. It gives rise to the frontal sac.
Identifier: FBbt:00000090
Parent terms: is a dorsal ectoderm derivative; is a multicellular structure; part of stage 12 embryo; part of stage 13 embryo; part of stage 14 embryo
